pancreatic cancer
Homo sapiens, PTMsigDB

Category: disease-associated sites curated by PhosphoSitePlus

Proteins with sites that go up (10):
- GSK3B (glycogen synthase kinase 3 beta): S9 up; PMID 21474066
- MAPRE1 (microtubule associated protein RP/EB family member 1): T206 up; PMID 29228685
- TPI1 (triosephosphate isomerase 1): S58 up; PMID 34936872
- MTOR (mechanistic target of rapamycin kinase): S2448 up; PMID 21474066
- IL17RB (interleukin 17 receptor B): Y447 up; PMID 33658352
- KRT8 (keratin 8): S432 up; PMID 22344252
- TERT (telomerase reverse transcriptase): T249 up; PMID 32214089, 35094384
- APEX1 (apurinic/apyrimidinic endodeoxyribonuclease 1): K6-ac up
- AKT1 (AKT serine/threonine kinase 1): S473 up; T308 up; PMID 15467756, 21474066, 28363942, 26676747
- ITGB4 (integrin subunit beta 4): Y1510 up; PMID 31242404
